Gene list: braf
Organism: Homo sapiens
Source: Harmonizome dataset GeneRIF Biological Term Annotations
Set type: biological term
Association: gene-biological term associations from literature-supported statements describing functions of genes
Measurement: association by literature curation
B-Raf proto-oncogene, serine/threonine kinase. This gene encodes a protein belonging to the raf/mil family of serine/threonine protein kinases. This protein plays a role in regulating the MAP kinase/ERKs signaling pathway, which affects cell division, differentiation, and secretion. Mutations in this gene are associated with cardiofaciocutaneous syndrome, a disease characterized by heart defects, mental retardation and a distinctive facial appearance. Mutations in this gene have also been associated with various cancers, including non-Hodgkin lymphoma, colorectal cancer, malignant melanoma, thyroid carcinoma, non-small cell lung carcinoma, and adenocarcinoma of lung. A pseudogene, which is located on chromosome X, has been identified for this gene. [provided by RefSeq, Jul 2008] (NCBI Entrez Gene Database, 673)

Genes (149):
- MKI67 (marker of proliferation Ki-67)
- MIR31 (microRNA 31)
- SMARCA2 (SWI/SNF related BAF chromatin remodeling complex subunit ATPase 2)
- AXIN1 (axin 1)
- MAPK3 (mitogen-activated protein kinase 3)
- MLH1 (mutL homolog 1)
- PDE5A (phosphodiesterase 5A)
- KIT (KIT proto-oncogene, receptor tyrosine kinase)
- KIAA1549 (KIAA1549)
- EDNRB (endothelin receptor type B)
- NF1 (neurofibromin 1)
- KLF6 (KLF transcription factor 6)
- AICDA (activation induced cytidine deaminase)
- KRT7 (keratin 7)
- IGFBP7 (insulin like growth factor binding protein 7)
- MC1R (melanocortin 1 receptor)
- PAK1 (p21 (RAC1) activated kinase 1)
- AKAP9 (A-kinase anchoring protein 9)
- MAP3K11 (mitogen-activated protein kinase kinase kinase 11)
- RND3 (Rho family GTPase 3)
- VEGFA (vascular endothelial growth factor A)
- IL2 (interleukin 2)
- RAF1 (Raf-1 proto-oncogene, serine/threonine kinase)
- PDGFB (platelet derived growth factor subunit B)
- BAG3 (BAG cochaperone 3)
- PHB1 (prohibitin 1)
- CDKN2A (cyclin dependent kinase inhibitor 2A)
- MITF (melanocyte inducing transcription factor)
- HPSE (heparanase)
- SERPINE2 (serpin family E member 2)
- CCDC6 (coiled-coil domain containing 6)
- VANGL2 (VANGL planar cell polarity protein 2)
- NF2 (NF2, moesin-ezrin-radixin like (MERLIN) tumor suppressor)
- RET (ret proto-oncogene)
- GNAS (GNAS complex locus)
- IQGAP1 (IQ motif containing GTPase activating protein 1)
- TWIST1 (twist family bHLH transcription factor 1)
- SOX2 (SRY-box transcription factor 2)
- SLC5A1 (solute carrier family 5 member 1)
- IGH (immunoglobulin heavy locus)
- SPP1 (secreted phosphoprotein 1)
- SLC9A1 (solute carrier family 9 member A1)
- PROK1 (prokineticin 1)
- KRT20 (keratin 20)
- TSC2 (TSC complex subunit 2)
- CCL4 (C-C motif chemokine ligand 4)
- RIT2 (Ras like without CAAX 2)
- RHEB (Ras homolog, mTORC1 binding)
- MAPK1 (mitogen-activated protein kinase 1)
- TIMP3 (TIMP metallopeptidase inhibitor 3)
- STAT1 (signal transducer and activator of transcription 1)
- RTN4 (reticulon 4)
- TNF (tumor necrosis factor)
- HSPD1 (heat shock protein family D (Hsp60) member 1)
- PAQR3 (progestin and adipoQ receptor family member 3)
- MAP2K1 (mitogen-activated protein kinase kinase 1)
- MEIS1 (Meis homeobox 1)
- MTOR (mechanistic target of rapamycin kinase)
- FGFR3 (fibroblast growth factor receptor 3)
- BDNF (brain derived neurotrophic factor)
- DHRS3 (dehydrogenase/reductase 3)
- PKD2 (polycystin 2, transient receptor potential cation channel)
- AKT3 (AKT serine/threonine kinase 3)
- SPRY2 (sprouty RTK signaling antagonist 2)
- BRAF (B-Raf proto-oncogene, serine/threonine kinase)
- RARB (retinoic acid receptor beta)
- SNRPE (small nuclear ribonucleoprotein polypeptide E)
- IFNG (interferon gamma)
- POU3F2 (POU class 3 homeobox 2)
- APC (APC regulator of Wnt signaling pathway)
- PIK3CA (phosphatidylinositol-4,5-bisphosphate 3-kinase catalytic subunit alpha)
- SLC5A8 (solute carrier family 5 member 8)
- KRAS (KRas proto-oncogene, GTPase)
- NRAS (NRAS proto-oncogene, GTPase)
- PTCH1 (patched 1)
- WNT5A (Wnt family member 5A)
- MYC (MYC proto-oncogene, bHLH transcription factor)
- MDK (midkine)
- AKT1 (AKT serine/threonine kinase 1)
- SND1 (staphylococcal nuclease and tudor domain containing 1)
- BCL2 (BCL2 apoptosis regulator)
- CXCL14 (C-X-C motif chemokine ligand 14)
- CD200 (CD200 molecule)
- EP300 (EP300 lysine acetyltransferase)
- HGF (hepatocyte growth factor)
- PRKCE (protein kinase C epsilon)
- FOXD3 (forkhead box D3)
- BCL2L11 (BCL2 like 11)
- AXIN2 (axin 2)
- CTNNB1 (catenin beta 1)
- HRAS (HRas proto-oncogene, GTPase)
- NCOA4 (nuclear receptor coactivator 4)
- DUSP4 (dual specificity phosphatase 4)
- MSH6 (mutS homolog 6)
- ARAF (A-Raf proto-oncogene, serine/threonine kinase)
- BAD (BCL2 associated agonist of cell death)
- ALK (ALK receptor tyrosine kinase)
- SLC5A5 (solute carrier family 5 member 5)
- SLC2A1 (solute carrier family 2 member 1)
- KSR1 (kinase suppressor of ras 1)
- SRSF6 (serine and arginine rich splicing factor 6)
- KRT19 (keratin 19)
- TP73 (tumor protein p73)
- CXCR4 (C-X-C motif chemokine receptor 4)
- SRC (SRC proto-oncogene, non-receptor tyrosine kinase)
- PLCE1 (phospholipase C epsilon 1)
- ERBB2 (erb-b2 receptor tyrosine kinase 2)
- MMP1 (matrix metallopeptidase 1)
- CXCL8 (C-X-C motif chemokine ligand 8)
- CDK1 (cyclin dependent kinase 1)
- KIDINS220 (kinase D interacting substrate 220)
- PDGFRA (platelet derived growth factor receptor alpha)
- IGF2BP3 (insulin like growth factor 2 mRNA binding protein 3)
- TP53 (tumor protein p53)
- EGFR (epidermal growth factor receptor)
- PEBP1 (phosphatidylethanolamine binding protein 1)
- TTF1 (transcription termination factor 1)
- GABPB1 (GA binding protein transcription factor subunit beta 1)
- PIK3CG (phosphatidylinositol-4,5-bisphosphate 3-kinase catalytic subunit gamma)
- MSH2 (mutS homolog 2)
- MRAS (muscle RAS oncogene homolog)
- HIPK2 (homeodomain interacting protein kinase 2)
- IDH1 (isocitrate dehydrogenase (NADP(+)) 1)
- CDK4 (cyclin dependent kinase 4)
- PDGFA (platelet derived growth factor subunit A)
- DAPK1 (death associated protein kinase 1)
- CST6 (cystatin E/M)
- GNAQ (G protein subunit alpha q)
- CCND1 (cyclin D1)
- DEFB4A (defensin beta 4A)
- AGTR1 (angiotensin II receptor type 1)
- FBXW7 (F-box and WD repeat domain containing 7)
- MCL1 (MCL1 apoptosis regulator, BCL2 family member)
- RNF149 (ring finger protein 149)
- MAPK6 (mitogen-activated protein kinase 6)
- BAP1 (BRCA1 associated deubiquitinase 1)
- TERT (telomerase reverse transcriptase)
- ERRFI1 (ERBB receptor feedback inhibitor 1)
- PTEN (phosphatase and tensin homolog)
- RFFL (ring finger and FYVE like domain containing E3 ubiquitin protein ligase)
- RAC1 (Rac family small GTPase 1)
- SLC34A1 (solute carrier family 34 member 1)
- DNMT1 (DNA methyltransferase 1)
- PRKAA1 (protein kinase AMP-activated catalytic subunit alpha 1)
- CDC42 (cell division cycle 42)
- CDKN1B (cyclin dependent kinase inhibitor 1B)
- RASSF1 (Ras association domain family member 1)
- PROM1 (prominin 1)
- MAP2K2 (mitogen-activated protein kinase kinase 2)
